Organism: Homo sapiens
Source: Orphanet rare diseases and associated genes

Associated genes (1):
- BTK (Bruton tyrosine kinase): disease-causing germline mutation(s), PMID:20301626

Disease: X-linked agammaglobulinemia
A clinically variable form of isolated agammaglobulinemia, an inherited immunodeficiency disorder, characterized in affected males by recurrent bacterial infections during infancy.
Identifier: ORPHA:47
Parent terms: is a Non-syndromic agammaglobulinemia
